Set: CMTM1
Species: Homo sapiens
Database: Harmonizome dataset Pathway Commons Protein-Protein Interactions
Description: CKLF-like MARVEL transmembrane domain containing 1. This gene belongs to the chemokine-like factor gene superfamily, a novel family that is similar to the chemokine and the transmembrane 4 superfamilies of signaling molecules. The protein encoded by this gene may play an important role in testicular development. Alternatively spliced transcript variants encoding different isoforms have been identified. Naturally occurring read-through transcription occurs between this locus and the neighboring locus CKLF (chemokine-like factor).[provided by RefSeq, Feb 2011] (NCBI Entrez Gene Database, 113540)
Link: http://www.ncbi.nlm.nih.gov/gene/113540
Set type: interacting protein
Association: protein-protein associations from low-throughput or high-throughput protein-protein interaction data
Measurement: association by data aggregation

Genes (1):
- BAG3 (BAG cochaperone 3)
